plasma membrane raft
Arabidopsis thaliana, Gene Ontology annotations

A membrane raft that is part of the plasma membrane.

Identifier: GO:0044853
Parent terms: is a membrane raft; is a plasma membrane region
Aspect: cellular component
Evidence codes: IBA biological aspect of ancestor; IDA direct assay; IEA electronic annotation

Genes annotated directly (3):
- FLOT1 (SPFH/Band 7/PHB domain-containing membrane-associated protein family): is active in, IBA | located in, IDA PMID:31610051; IEA
- AT5G25260 (SPFH/Band 7/PHB domain-containing membrane-associated protein family): is active in, IBA | located in, IDA PMID:31610051; IEA
- AT5G64870 (SPFH/Band 7/PHB domain-containing membrane-associated protein family): is active in, IBA | located in, IDA PMID:31610051; IEA
